Organism: Mus musculus
Source: Enrichr library MGI Mammalian Phenotype Level 4 2024
Set type: genes associated with a phenotype
Resource: http://www.informatics.jax.org/

Genes (9):
Col1a1 Prlr Gsdma Efemp1 Eda Atp7a Vegfa Ids Padi3

Gene list: Coarse Hair MP:0002832
